Pterygium
Homo sapiens, Harmonizome dataset HuGE Navigator Gene-Phenotype Associations

Set type: phenotype
Association: gene-phenotype associations by automated GWAS curation
Measurement: genetic association by text-mining

Genes (9):
GSTM1, IL1B, IL1RN, OGG1, TGFB1, TNF, TP53, VEGFA, XRCC6
